Organism: Homo sapiens
Source: Harmonizome dataset TargetScan Predicted Nonconserved microRNA Targets
Set type: microRNA
Association: target gene-microRNA associations predicted using nonconserved miRNA seed sequences
Measurement: association by computational motif search

Genes (976):
PGBD1, P4HA1, SPTSSB, DCHS2, TNN, RBM24, CD164, TMEM178A, LYZL1, ZNF286B, NSL1, MPIG6B, CHN2, HHEX, ZNF175, C17orf67, CHAT, EBF1, CTSW, AZI2, TFG, SIGLEC1, LYZL2, MS4A1, MEIOB,
PPP1R11, XPO4, PAK1, TMEM232, GLYAT, ALDH3B2, APOC2, VIRMA, NRIP2, DROSHA, ODAPH, TTC31, SLC31A1, RUMY1, RUMY2, DDHD1, PLEKHA1, ZNF462, ACP3, KLHL18, FUT8, ACSS3, IL1RAP, RAB24, STRADA,
IFI6, FKBP7, FAM162B, C7orf25, CDADC1, PIGK, RUMY4, SPI1, INTS13, SHOX, PTGER3, ALAD, KCNJ6, TMTC1, IRF9, BBOF1, RALB, DUOX1, NCOR1, CCK, UHRF2, LYRM4, ZWINT, GFAP, TAS2R20,
GFRA4, PANK1, HUNK, KLRC3, COL4A4, NIPAL4, PRRG1, PXDN, MAG, ITLN1, OSBPL1A, AK9, KIF19, NHEJ1, WFDC1, SYBU, NRSN2, RDH11, TRIM61, SIAH3, TXNL4B, GIN1, RABL6, ADIRF, FBXO44,
ADGRG4, PXMP4, ERVMER34-1, NEK10, IL12RB1, SLC1A4, RPAP2, RPRD1B, CSNK2A1, POU2F2, GEMIN7, SCGN, MESD, GPT2, COL11A2, ABCC12, SLC6A2, CSDC2, COMMD7, PAQR4, DAZAP2, MARK4, RBM22, ERBB3, GLRX3,
MYO1F, NID1, HSPB2, SLC39A2, CYRIA, SZT2, LOC100507462, GPR84, CSF3R, GAD1, WFDC8, KLF15, LRRC38, MEFV, EFNA5, GMPR2, ATP11B, APOL6, LAGE3, PRKAG3, RAD51D, MYO7B, RAD51B, HSPB7, ADRA1A,
TSSC4, EFCAB5, DYDC2, HIF3A, TMT1B, ADGRF1, NR3C1, BCL9L, FAM43B, GPR173, RFT1, SLC34A2, POLR1G, ANO6, CDKAL1, PRRT1, TBC1D30, FRMD8, ZC3HAV1, PTGR3, OGG1, RPL32, NACC1, ZC4H2, NIP7,
RGS4, CHEK1, NR4A3, GPR26, ATP1A2, RUSC1, VCL, BCO2, TRAK2, ZNF71, TMC2, RBP1, GGA2, ATP8A2, UPK1A, EGF, TCF7L1, ALDH3B1, DEPDC5, APBB1, HYAL3, ITGA2B, KCNIP1, MUCL3, VPS26B,
APOA5, MROH8, SCNN1G, KANSL1L, CYP4A11, TMEM52B, ALPI, PSMD9, SUMF2, LOC100506688, ANKRD27, GYPA, ALDH1B1, MYOD1, MATN3, GAL3ST4, HIPK4, LYN, ALOX15, STAU1, UTP25, ABCE1, KY, ACKR2, DAG1,
SHE, CDC42EP1, TMEM53, FGFR4, ZMYM3, ARL17A, FGD2, AIRIM, RAB3D, SLC39A11, PABIR3, MYO10, PTGDR, DTX4, UTP20, ZC3H12C, SULT1E1, CLCF1, MBD3, ESYT1, FEM1A, AARSD1, LRCH1, BORCS8, KCNJ3,
RNASE13, LEPROT, SIRPG, ABCC1, FCAR, ERLEC1, PLAC8, CHRNB4, NTN1, PRIM2, ZNF785, STMP1, ACADSB, DPM2, ZDHHC9, DMRT1, SIGLEC11, GNAO1, GSTM4, RBM19, UAP1L1, GTPBP3, MYOZ2, PDZD7, IL18BP,
GPR156, MS4A10, KCNJ11, KLHL20, PPT2, ADAMTSL5, NUDT15, TRIM74, AKIP1, LDAF1, PIK3R6, ATP6V0D2, CCDC167, ASB16-AS1, PTGES, RHO, IL6R, UPK3BL1, MILR1, TRIM73, SINHCAF, ZNF747, CYP4F11, EIF3J, SP5,
SNTN, DNAJC19, TSPAN16, LMNTD1, PRKCI, FBXO27, CNGA2, BDH2, XRCC5, MXI1, TSEN2, TCEANC2, PITPNA, NKAPD1, CPM, AFDN, OR11A1, RPS27L, DUOX2, COX6B2, POLR2J3, PCDHB11, FAM20A, TCTN2, SYNE1,
ZFHX2, DRC8, ARL5A, SLC29A3, NDUFV3, TMEM97, EMILIN3, DNPEP, C4orf51, DBR1, PRR30, PLPP4, CLEC17A, RBM48, ZKSCAN7, PPID, GLB1L3, ZNF726, ARIH2, SIGLEC14, MRTO4, SPATA33, RIT1, ZNF777, RPP30,
MEST, CREG1, GART, ZNF468, SNX20, ZNF564, TRIM64, CPLX4, SIRT3, RNF138, SBNO2, DCDC1, CENPH, TTC21B, PPP2R1A, SEC14L5, VPS26C, MIMS1, MTFMT, PHOSPHO1, FYRD1, G6PD, TAT, HADHA, UGDH,
C22orf46P, FANCD2, FIBCD1, GPR153, TRIM64B, SLC19A4P, STRA6, EXOSC6, ATG2A, ANKS1B, STMN1, USP28, C1orf210, ESCO2, ZNF793, RHPN2, MRPL44, ACBD4, SERPINB9, ZNF69, MISO1, USP38, PSPH, HLX, PLGLB1,
PLGLB2, GCNT4, LPCAT3, GRHL3, NFASC, SLC6A5, PPEF2, NTRK3, GNPTAB, LRRC47, ZNF417, MYO1C, SYS1, CNKSR2, CLDN9, ZNF667, H6PD, SRFBP1, F2RL2, MAGEB6, ZNF501, TMPRSS6, TINAGL1, TMEM132D, RBM34,
BLOC1S3, C2orf72, RNF135, TDRKH, IFFO2, MYO1D, NUGGC, ZFYVE28, ZNF528, SPN, GLDN, TMEM115, MLANA, NCEH1, LSM5, LINC02860, SLC25A31, RASD1, CXCL10, ZNF716, QRSL1, TRIM5, THBS1, MMD2, IGSF8,
UTP11, KLHL30, TIMM50, FLCN, MAP1LC3C, PPIL3, ERVFRD-1, C17orf75, MIEF2, TMEM68, SLC29A1, ATP11AUN, APBB2, ZNF709, PEAK3, ZFP64, TIMP4, PRND, PIGW, LOC391003, ZNF816-ZNF321P, PRAMEF19, ARHGEF7, CCDC8, NEK2,
ZXDA, ZNF431, PNMA2, PHLPP2, RHOJ, GATD1, SLC16A4, ABRA, ZNF572, CCL16, WARS1, CYSRT1, STXBP1, ZNF20, NOD1, SFR1, CYP4V2, ZNF598, PAICS, TMEM106A, ZNF253, ARL5B, ADAMTS4, SLC12A8, SLC11A2,
DVL1, EIF2AK2, CEP20, LOC100130705, EIF4B, EDA, TOR4A, FAM131C, RTCA, HJURP, NNAT, ADIPOQ, GIGYF2, AUNIP, MED18, TNFSF10, EEF2K, MYEOV, LRTOMT, CES5A, TRIM16, TRIM16L, ASB16, FREM2, NFIC,
ARPIN, ARAP1, SYT11, OSBPL11, SKA1, THEM4, MAPK8IP1, RNF26, RNF207, GNL3L, SSR3, PCTP, ZNF626, NALF2, PHETA2, SYP, UBR2, SPATA6L, KIAA1210, HOXB8, FANCE, PCBD2, TCF7, FGFR1OP2, TXNDC17,
POMT2, CACNG7, IGF2BP1, KLK7, ZNF595, KIF16B, VPS13B, TIGD6, C19orf12, MDM2, MBOAT1, SUSD5, FAM86C1P, AFMID, UPK2, CRIPTO, KIAA1549, DBNDD1, MUC21, CYP2B6, ANKRD13C, CAMLG, NUTM2G, PCBD1, DUSP22,
IRAK3, LLGL1, C16orf54, CHMP1B, NDRG3, GFRAL, TMEM184C, SRPRA, VASH2, MPPED1, HIGD1A, BCKDHB, ANKEF1, PGAM5, SIPA1L3, DESI1, COG5, LTBP2, CNTLN, MTHFSD, GOLGA6L1, STARD4, ZSWIM7, CYP1A2, ALKBH4,
DNAJC14, KLF2, RPP14, AKT1S1, SNAPC1, CGNL1, NUTM2D, TMT1A, AMER3, KRTAP8-1, NHLRC1, FRMPD4, MCF2L2, DEDD, EPB41L4A, LOC100130357, APOL1, S100A7A, WDR55, TMEM255A, APOBEC3F, USP40, GPR37L1, LINC01465, EEF2KMT,
CCDC34, TNFRSF9, ZNF835, TNFSF9, SIRT5, GOLGA6L6, CNEP1R1, LINC02897, PIM1, ZMYM6, GPM6B, ETFBKMT, CPLX3, SP140L, KRABD4, MMACHC, TES, ATP6V1G2, SRGAP1, MSS51, GPSM1, PRORP, ARSD, C1orf174, TP53TG3B,
TP53TG3C, SALL2, DIAPH2, CYP20A1, SPCS2, SPCS3, MS4A4A, RHOF, TERF2, CLDN10, SAV1, C9orf78, ZNF365, ZNF70, HYCC1, DFFB, DTD2, G6PC1, TSPAN31, RORC, NES, STK17B, ZBTB3, PIN4, PCDHB16,
HSD17B13, PSORS1C1, GSDMA, FEZ1, GBP6, ZNF473, ERO1A, PAX8, PRSS23, TMEM151A, LETM1, KLRD1, MTMR12, R3HDM2, ATF7IP2, ZNF609, MMRN1, CASP8, TAF8, YWHAQ, MUM1, CCDC122, CCDC120, SP8, CAST,
ARRB2, TRAF4, PRKCG, RASGRP4, SCARF1, SYNDIG1, SFXN3, NME1, MYO16, SPRYD7, FAM86B1, LPIN3, ANKS4B, IFT74, DOT1L, GBP4, SUCLG2, PNO1, GLI3, ZC3H12D, DNAJC8, ANKRD54, EID2B, MANSC1, TBCCD1,
DPM3, TMPRSS11BNL, ARHGAP8, FRG2C, POLR2J2, ZNF543, PLEKHA7, F11R, SLC36A2, FAIM2, ALG1, TAPBP, ZFP90, ACOT8, CDK2AP1, OR4N4, STEEP1, RNF213, TOMM40L, TMEM198, PDLIM3, HPDL, TANGO2, MAST3, PAQR7,
CDKN1A, PRR5-ARHGAP8, AJUBA, SPOCK2, HAUS5, CALD1, GMIP, CX3CL1, XPNPEP2, SPSB4, ACTMAP, CD34, QPCTL, DUSP10, ZBTB47, SLC46A3, ACAD10, RFTN2, GPI, BTF3L4, TXNDC12, SLC8A1, RPS6KL1, NHLRC4, KIAA0825,
POLR2D, HOPX, DLST, THAP3, DHX35, CDIN1, S1PR2, ZNF48, PFAS, RPA1, PSMC2, AP3B2, PSTPIP2, LRRC3, PI3, MXRA5, OGFOD1, SLC25A45, GCFC2, VAV2, ABHD18, ARMC8, DOK4, CYTH2, BAZ2B,
CSMD3, SERAC1, CD28, DUSP18, GNS, GYG2, C1orf198, ZNF234, PTPA, APOL2, NUP214, HGH1, FZD2, ELF5, RRP15, AQP2, HAUS3, DAND5, PEX2, TBX15, PYCR3, SLA2, FKBP5, U2AF2, NTM,
CCL22, SCG2, VPS25, PHACTR4, STX1A, SPATS2L, CACNB1, CIITA, WDR47, CPSF2, JAK3, AASS, PLEKHA8, MBTPS2, DPPA4, A1BG, XYLT1, CORO2B, NIPAL3, REX1BD, FOXL2NB, ALS2, SNRNP27, UFSP1, RETREG2,
GTF2E1, SMC5, ABCG4, CYP51A1, CNRIP1, LINC01587, ARHGAP11A, HACD2, C1orf105, KRT86, CEACAM8, PAPOLG, EIF1AD, NUDT19, SARDH, PDPN, PDE7B, UBA52, DPY19L4, PAIP2B, ARSB, SPRYD4, EPS15L1, LETM2, CDC20B,
PKP2, RSL1D1, SHLD1, CCNP, PDE6A, SLU7, PROK1, SUCLA2, MPV17L, PLEKHA5, GOLM2, CD53, PA2G4, NIPA2, PRICKLE1, PATE3, MAT2A, SVBP, TBXA2R, JPH1, PARPBP, MSMO1, CARHSP1, RPUSD4, ZKSCAN8,
ZNHIT6, LURAP1, BCAT1, DNMBP, SIRPB1, TATDN3, ZFP3, APLN, FRG2, KIAA1143, YTHDF2, SLC35E2A, RPRD2, SOX5, KLF1, OR51E1, PSMB2, LRRC10, CORO1A, MYORG, KLF3, VSIG10L, NONO, TMX1, PRKG2,
SLC6A19, ZNF695, CLDN11, ATG16L1, HBA2, ENPP6, FDXACB1, GPR4, ZNF329, ABHD17B, SACK1H, AGT, ZNF649, RNF41, AFF2, ZNF566, TOMM20, TXNDC15, MRS2, ZNF772, FTO, C1QTNF8, KATNAL2, EOGT, SAMD12,
GRM6, IRAG1, DMRT2, KMT5A, PRR14, MYLK3, GPC6, SCGB1C1, ZNF713, TVP23C, XKR9, FASN, ASPG, LHPP, WNT10B, TRIM58, FAM204A, SMU1, MIS12, HSD3B7, INPP5K, GPKOW, FOXRED2, BAHCC1, ACSL6,
RIPPLY3

Gene set: hsa-miR-3689c
Link: http://www.targetscan.org/cgi-bin/targetscan/vert_70/targetscan.cgi?mirg=hsa-miR-3689c
